Phenotype: normal cellular manganese level
Species: Schizosaccharomyces pombe
Database: PomBase single-locus phenotype annotations
Description: A cell phenotype observed in the vegetative growth phase of the life cycle in which the amount of manganese ion measured in a cell is normal (i.e. indistinguishable from wild type).
Identifier: FYPO:0001540
Synonyms: normal cellular manganese ion level; normal cellular manganese level during vegetative growth
Parent terms: is a normal level of substance in cell during vegetative growth

Genes whose perturbation gives this phenotype (4):
- zip3 (ZIP zinc transporter 1): zip3delta (deletion, Substance quantification) PMID:18637840
- zip2 (zinc transporter): zip2delta (deletion, Substance quantification) PMID:18637840
- zhf1 (ER zinc importer, CDF family, Zhf1): zhf1delta (deletion, Substance quantification) PMID:18637840
- zrt1 (high-affinity Zn(2+) transporter Zrt1): zrt1delta (deletion, Substance quantification) PMID:18637840
